# GOMF_L_2_HYDROXYCARBOXYLATE_DEHYDROGENASE_NADPLUS_ACTIVITY

Organism: Mus musculus
Source: MSigDB 2026.2.Mm, GO molecular function

L-2-hydroxycarboxylate dehydrogenase (NAD+) activity

Members (5):
Uevld, Ldha, Ldhc, Ldhb, Ldhal6b

Exact source: GO:0102443
